GO term: carnitine O-palmitoyltransferase activity
Species: Gallus gallus
Database: Gene Ontology annotations
Description: Catalysis of the reaction: palmitoyl-CoA + L-carnitine = CoA + L-palmitoylcarnitine.
Identifier: GO:0004095
Parent terms: is a carnitine O-acyltransferase activity; is a O-palmitoyltransferase activity
Aspect: molecular function
Evidence codes: IBA biological aspect of ancestor; IEA electronic annotation

Genes annotated directly (2):
- CPT1A (carnitine palmitoyltransferase 1A): enables, IEA
- CPT2 (carnitine palmitoyltransferase 2): enables, IEA; IBA
